Organism: Mus musculus
Source: miEAA, miRBase Seed family mature

microRNAs (1):
- mmu-miR-296-3p

microRNA set: AGGGUUG
